Organism: Homo sapiens
Source: Harmonizome dataset GeneSigDB Published Gene Signatures
Set type: PubMedID
Association: gene-PubMedID associations by PubMedID of publication reporting gene signature
Measurement: association by data aggregation

Genes (7):
- ATF3 (activating transcription factor 3)
- MTF1 (metal regulatory transcription factor 1)
- SIAH1 (siah E3 ubiquitin protein ligase 1)
- SOD1 (superoxide dismutase 1)
- TRAP1 (TNF receptor associated protein 1)
- CRY1 (cryptochrome circadian regulator 1)
- MT1X (metallothionein 1X)

Set: 11678601-Table1
Study: PMID:11678601
Link: http://genesigdb.org/genesigdb/signaturedetail.jsp?signatureId=11678601-Table1
